Compound: ethotoin
Species: Homo sapiens
Database: DSigDB
Evidence: approved drug, PubChem bioassay activity

Targets (10):
- SCN10A (sodium voltage-gated channel alpha subunit 10)
- SCN11A (sodium voltage-gated channel alpha subunit 11)
- SCN1A (sodium voltage-gated channel alpha subunit 1)
- SCN2A (sodium voltage-gated channel alpha subunit 2)
- SCN3A (sodium voltage-gated channel alpha subunit 3)
- SCN4A (sodium voltage-gated channel alpha subunit 4)
- SCN5A (sodium voltage-gated channel alpha subunit 5)
- SCN7A (sodium voltage-gated channel alpha subunit 7)
- SCN8A (sodium voltage-gated channel alpha subunit 8)
- SCN9A (sodium voltage-gated channel alpha subunit 9)
